HES3 (hes family bHLH transcription factor 3)
Homo sapiens, ChEA3 tissue library, skin

Content: genes co-expressed with the factor in samples of this tissue

Co-expressed genes (300):
CENPVL3, RBPMS2, LINGO1, IGLON5, GAL3ST3, HRH3, PLPPR3, ZSCAN10, CLDN6, LY6L, COL26A1, ALPL, TMEFF1, HTR1A, CENPVL1, RP11-141O19.1, PRR36, PRKCG, FIGNL2, CHST13, ECEL1P1, RP11-392E22.3, GRIK5, CUZD1, JPH4,
SYT3, CCDC92B, LRRN1, GPC4, RCOR2, VRTN, C19orf84, PDYN, PDZD4, ZIC3, CNMD, ZIC2, SMPDL3B, PABPC1L2B, OTX2, GET1P1, FEZF1, HAPLN4, TMEM82, CACNG7, ATP1A2, CAMKV, YBX2, ITLN2, SLC7A3,
HCN4, CACNG5, CYP2S1, NKAIN1, BHLHA9, KIF1A, CLDN3, C13orf42, SYT6, EPHA8, NLGN3, PODXL, CACNA2D2, TCF7L1, PALM3, LPCAT1, KCNQ2, JPH3, CHST4, LARGE2, NNAT, ADCYAP1R1, PROM1, BTBD17, MMP25,
PHF21B, FGFBP3, RP1-302G2.5, UCMA, GH2, SLC16A1, B3GNT7, GALNT17, LRRK1, DPEP3, MAGEL2, NMRK2, FIMP1, CBX2, SYNDIG1L, MSX2P1, ATP1A3, RP11-372E1.7, IGFBP2, AC243734.1, SCN4A, UTF1, CHST8, ADCY5, AMBP,
CA11, FGFR4, GDF3, KIRREL2, SLC29A1, UGT3A2, GABRB3, WFIKKN1, LRFN2, ZDHHC22, TAFA4, CCDC177, ADD2, CRABP1, FAM131B, TERF1, LHFPL4, LRRC37A12P, CNTNAP2, GPC2, NXPH2, GLDC, ENTREP2, DAZL, LAPTM4B,
NLGN4X, FAM163B, GALP, EPHA1, EFNA2, KDR, GPR19, SMO, CELSR3, UNC13A, PTPN5, APELA, MMP15, C16orf96, ZDHHC19, PHC1, IGSF1, FAM171A2, KIF26A, PHC1P1, NUP210, TMEM121B, ARID3B, SCG3, CD200,
CGN, SALL2, SFRP1, ADGRL1, PROKR1, N4BP3, ZFP42, SLC16A9, SEPHS1, KIF5C, RND2, FRAS1, PVALB, MCRIP2P1, UNC5D, NRXN2, CRIPTO, GPRC5B, FZD7, SNRPN, USP44, ERBB2, KCNK5, ADRA2B, RIMS4,
PODXL2, SPATA31A1, TACR3, RNF44, ROR1, ZIC5, EIF4E1B, KCNH2, SLC2A3, SCAMP5, ANKRD24, KLHDC7A, PROKR2, TMEM132B, LIN28B, MEX3A, SYT2, ZBTB12, TBX22, POLR3G, LRIG1, B3GALT5, MFSD6L, TMEM278, PRDM14,
PCDHB2, LL0XNC01-16G2.1, SYT4, TUNAR, BCL9, UGP2, SINHCAF, CRYGEP, ANOS1, PRSS50, SHD, GDF1, LARP7, IFNL4P1, NXPH1, TCF3, SYNGAP1, MFGE8, SBK1, CENPV, CHGA, PDE9A, RHBDL3, AASS, HHLA1,
KCTD8, SLC8A2, CCKBR, KLHL23, FREM2, PIPOX, GDAP1L1, LRRC3B, CACHD1, COL2A1, IGFBPL1, ADAMTS8, CALB1, GRM4, PSIP1, DISP3, IGSF21, PPP1R17, CTD-2195M15.1, GRAMD1A, CRISPLD1, GPR20, NIPSNAP1, PRSS46P, PKDCC,
FXYD7, RAB17, KLKB1, MSI1, RCN2, PCDH1, SOX2, KCNK12, TEAD2, CYP26A1, B4GALNT4, RNF2P1, XKR7, FGFR1, SULT4A1, SALL4, SEZ6L2, HTR7, OGDHL, TMSB15A, TCEAL5, CRMP1, CRIP3, HMX2, KRTAP13-4,
BRSK2, PRSS44P, DPYSL3, ZNF423, AKAP1, TRIM24, RP11-240B13.2, WNK2, IGDCC3, TMEM178B, FAM236A, PATZ1, AF165138.7, IGF2BP3, DBN1, RP11-284L19.1, RBM38, RASL11B, ARVCF, TTBK1, TUBB2B, MEGF10, ADAMTS19, MYCN, RP11-554D14.2
